PMC6189190 F5
Homo sapiens, Enrichr library PFOCR Pathways 2023

Study: PMC6189190
Set type: genes read from a pathway figure of a published paper
Resource: https://pfocr.wikipathways.org/

Genes (20):
CD14, JUN, TAB2, JUND, NF1, FLNA, TRAF6, TRAF2, GRB2, MPI, FAS, ATF2, TNF, MAX, NES, DAXX, SRF, STS, ECSIT, ELK1
